# protein localization to nucleoplasm

Organism: Bos taurus
Source: Gene Ontology annotations
Aspect: biological process
Evidence codes: IEA electronic annotation

A process in which a protein is transported to, or maintained in, a location within the nucleoplasm.

Genes annotated directly (2):
- FYRD1 (FYRN and FYRC domains INO80 complex interactor 1): involved in, IEA
- NOP53 (NOP53 ribosome biogenesis factor): involved in, IEA

Further genes annotated to more specific terms (1):
- WRAP53 (WD repeat containing antisense to TP53)

Identifier: GO:1990173
Synonyms: protein localisation to nucleoplasm
Parent terms: is a protein localization to nucleus
Child terms with annotated genes: protein localization to nuclear body (1)
